GO term: positive regulation of telomere capping
Species: Rattus norvegicus
Database: Gene Ontology annotations
Description: Any process that activates or increases the frequency, rate or extent of telomere capping.
Identifier: GO:1904355
Synonyms: positive regulation of telomere end protection; up regulation of telomere capping; up regulation of telomere end protection; up-regulation of telomere capping; up-regulation of telomere end protection; upregulation of telomere capping
Parent terms: is a positive regulation of telomere maintenance; is a regulation of telomere capping
Regulates: positively regulates telomere capping
Aspect: biological process
Evidence codes: IBA biological aspect of ancestor; IEA electronic annotation; ISO sequence orthology

Genes annotated directly (6):
- Ankrd66 (ankyrin repeat domain 66): involved in, IBA
- Hnrnpd (heterogeneous nuclear ribonucleoprotein D): acts upstream of, ISO
- Nabp2 (nucleic acid binding protein 2): involved in, ISO
- Rtel1 (regulator of telomere elongation helicase 1): involved in, IEA; ISO
- Tnks (tankyrase): involved in, ISO
- Tnks2 (tankyrase 2): involved in, IBA; IEA; ISO
